# solute:proton symporter activity

Organism: Bos taurus
Source: Gene Ontology annotations
Aspect: molecular function
Evidence codes: ISS sequence or structural similarity

Enables the transfer of a solute or solutes from one side of a membrane to the other according to the reaction: solute(out) + H+(out) = solute(in) + H+(in).

Genes annotated directly (2):
- CTNS (cystinosin, lysosomal cystine transporter): enables, ISS
- SLC16A1 (solute carrier family 16 member 1): enables, ISS

Further genes annotated to more specific terms (13):
- LOC509911 (monocarboxylate transporter 1)
- SLC15A4 (solute carrier family 15 member 4)
- SLC16A3 (solute carrier family 16 member 3)
- SLC25A22 (solute carrier family 25 member 22)
- SLC25A3 (solute carrier family 25 member 3)
- SLC26A11 (solute carrier family 26 member 11)
- SLC2A13 (solute carrier family 2 member 13)
- SLC36A1 (solute carrier family 36 member 1)
- SLC36A2 (solute carrier family 36 member 2)
- SLC45A1 (solute carrier family 45 member 1)
- SLC45A3 (solute carrier family 45 member 3)
- SLC45A4 (solute carrier family 45 member 4)
- SLC46A1 (solute carrier family 46 member 1)

Identifier: GO:0015295
Synonyms: solute:hydrogen symporter activity
Parent terms: is a proton transmembrane transporter activity; is a solute:monoatomic cation symporter activity
Child terms with annotated genes: amino acid:proton symporter activity (3); carbohydrate:proton symporter activity (3); myo-inositol:proton symporter activity (1); sulfate:proton symporter activity (1); phosphate:proton symporter activity (1); peptide:proton symporter activity (1); lactate:proton symporter activity (3); succinate:proton symporter activity (1); folic acid:proton symporter activity (1)
